Disease: rheumatic heart disease
Species: Drosophila melanogaster
Database: Alliance of Genome Resources disease annotations
Description: A heart valve disease that is characterized by repeated inflammation with fibrinous repair caused by an autoimmune reaction to Group A beta-hemolytic streptococci (GAS) that results in valvular damage. The cardinal anatomic changes of the valve include leaflet thickening, commissural fusion, and shortening and thickening of the tendinous cords.
Identifier: DOID:0050827
Synonyms: Bouillaud's Disease; Bouillaud disease; Bouillauds Disease; rheumatic carditis; rheumatic heart diseases
Parent terms: is a rheumatic fever; is a heart valve disease
Child terms with annotated genes: rheumatic myocarditis (3)
Evidence codes: IEA electronic annotation

Associated genes (15):
- Snmp2 (Sensory neuron membrane protein 2): marker via orthology, IEA based on CD36 (Hsa)
- lectin-24A (lectin-24A): marker via orthology, IEA based on CD209 (Hsa)
- zfh1 (Zn finger homeodomain 1): marker via orthology, IEA based on Zeb1 (Rno), Zeb2 (Rno)
- CG9010 (uncharacterized protein): marker via orthology, IEA based on Gapdh (Rno)
- Actbeta (Activin-beta): marker via orthology, IEA based on Inhba (Rno)
- Gapdh1 (Glyceraldehyde 3 phosphate dehydrogenase 1): marker via orthology, IEA based on Gapdh (Rno)
- tfc (triforce): marker via orthology, IEA based on CD209 (Hsa)
- Act87E (Actin 87E): marker via orthology, IEA based on Acta2 (Rno)
- twi (twist): marker via orthology, IEA based on Twist1 (Rno)
- Snmp1 (Sensory neuron membrane protein 1): marker via orthology, IEA based on CD36 (Hsa)
- pan (pangolin): marker via orthology, IEA based on Lef1 (Rno)
- CG14866 (uncharacterized protein): marker via orthology, IEA based on CD209 (Hsa)
- lectin-46Cb (lectin-46Cb): marker via orthology, IEA based on CD209 (Hsa)
- Gapdh2 (Glyceraldehyde 3 phosphate dehydrogenase 2): marker via orthology, IEA based on Gapdh (Rno)
- daw (dawdle): marker via orthology, IEA based on Inhba (Rno)

Further genes annotated to more specific terms (3):
fw Gel qua
